Organism: Homo sapiens
Source: Human Phenotype Ontology gene annotations

Genes with this phenotype in their diseases (10):
- CD244 (CD244 molecule): rheumatoid arthritis (OMIM:180300)
- CIITA (class II major histocompatibility complex transactivator): rheumatoid arthritis (OMIM:180300)
- COL1A1 (collagen type I alpha 1 chain): Arthrochalasia Ehlers-Danlos syndrome (ORPHA:1899, occasional)
- COL1A2 (collagen type I alpha 2 chain): Arthrochalasia Ehlers-Danlos syndrome (ORPHA:1899, occasional)
- IL10 (interleukin 10): rheumatoid arthritis (OMIM:180300)
- NFKBIL1 (NFKB inhibitor like 1): rheumatoid arthritis (OMIM:180300)
- PCDHGC4 (protocadherin gamma subfamily C, 4): neurodevelopmental disorder with poor growth and skeletal anomalies (OMIM:619880, 3/19)
- PEX5 (peroxisomal biogenesis factor 5): rhizomelic chondrodysplasia punctata type 5 (OMIM:616716, 1/4)
- SACS (sacsin molecular chaperone): Charlevoix-Saguenay spastic ataxia (OMIM:270550)
- SLC22A4 (solute carrier family 22 member 4): rheumatoid arthritis (OMIM:180300)

Phenotype: Swan neck-like deformities of the fingers
A swan neck deformity describes a finger with a hyperextended PIP joint and a flexed DIP joint. The most common cause for a swan neck-like deformity is a disruption of the end of the extensor tendon. Conditions that loosen the PIP joint and allow it to hyperextend, for example conditions that weaken the volar plate, can produce a swan neck deformity of the finger. One example is rheumatoid arthritis. Another cause are conditions that tighten up the small (intrinsic) muscles of the hand and fingers, for example hand trauma or nerve disorders, such as cerebral palsy, Parkinson's disease, or stroke.
Identifier: HP:0006150
Parent terms: is a Abnormal finger morphology
